Organism: Xenopus laevis
Source: Gene Ontology annotations
Aspect: molecular function
Evidence codes: IEA electronic annotation

Genes annotated directly (2):
- ugp2.L (UDP-glucose pyrophosphorylase 2 L homeolog): enables, IEA
- ugp2.S (UDP-glucose pyrophosphorylase 2 S homeolog): enables, IEA

GO term: UTP:glucose-1-phosphate uridylyltransferase activity
Catalysis of the reaction: alpha-D-glucose 1-phosphate + UTP = diphosphate + UDP-D-glucose.
Identifier: GO:0003983
Parent terms: is a UTP-monosaccharide-1-phosphate uridylyltransferase activity
